endoplasmic reticulum exit site
Xenopus tropicalis, Gene Ontology annotations

An endoplasmic reticulum part at which COPII-coated vesicles are produced.

Identifier: GO:0070971
Synonyms: ER exit site; transitional ER
Parent terms: is a cellular anatomical structure; part of endoplasmic reticulum
Aspect: cellular component
Evidence codes: IBA biological aspect of ancestor; IEA electronic annotation; ISS sequence or structural similarity

Genes annotated directly (2):
- sec16a (SEC16 homolog A, endoplasmic reticulum export factor): located in, IEA
- sec23a (Sec23 homolog A, COPII coat complex component): located in, ISS | is active in, IBA

Genes annotated directly: is active in, IBA (14):
- tfg (trafficking from ER to golgi regulator)
- sar1a (secretion associated, Ras related GTPase 1A)
- sec24a (SEC24 homolog A, COPII coat complex component)
- sec31b (SEC31 homolog B, COPII coat complex component)
- sec16b (SEC16 homolog B, endoplasmic reticulum export factor)
- LOC100491292 (circularly permutated Ras protein 1)
- sec23b (Sec23 homolog B, COPII coat complex component)
- sec24c (SEC24 homolog C, COPII coat complex component)
- sec24b (SEC24 homolog B, COPII coat complex component)
- sec31a (SEC31 homolog A, COPII coat complex component)
- mia2 (MIA SH3 domain ER export factor 2)
- sar1b (secretion associated, Ras related GTPase 1B)
- sec24d (SEC24 homolog D, COPII coat complex component)
- mia3 (MIA SH3 domain ER export factor 3)
